Organism: Rattus norvegicus
Source: Enrichr library MoTrPAC 2023
Set type: genes responding to endurance training in rat tissues
Resource: https://motrpac-data.org/

Up-regulated or higher (19):
- mt-Co3 (cytochrome c oxidase III, mitochondrial)
- mt-Cytb (cytochrome b, mitochondrial)
- Drap1 (Dr1 associated protein 1)
- Wbp11 (WW domain binding protein 11)
- Cfap65 (cilia and flagella associated protein 65)
- Nat8b (N-acetyltransferase 8B)
- Ubb (ubiquitin B)
- Atxn2l (ataxin 2-like)
- Gatc (glutamyl-tRNA amidotransferase subunit C)
- Spata3 (spermatogenesis associated 3)
- Dmrtb1 (DMRT-like family B with proline-rich C-terminal, 1)
- Smcp (sperm mitochondria-associated cysteine-rich protein)
- mt-Nd1 (NADH dehydrogenase 1, mitochondrial)
- LOC103694487
- Reep6 (receptor accessory protein 6)
- Scaf4 (SR-related CTD-associated factor 4)
- RGD1563302 (RGD1563302)
- Ybx3 (Y box binding protein 3)
- Leng8 (leukocyte receptor cluster member 8)

Down-regulated or lower (35):
AABR07046657.1, Ahnak, Aoc3, C13h1orf115, C1s, Cald1, Cavin1, Cd163, Cdh11, Col4a1, Col4a2, Col4a4, Col4a5, Cp, Cped1, Cyp26b1, Faah, Fbn1, Fgl2, Hspg2, Igf1, Itgb1, Lama2, Lamb1, Lamc1,
Lamc3, Mrc1, Myh9, Nid1, Nrp1, Slfn5, Slit3, Sorbs1, Stab1, Tgfbr2

Set: T63-Testes Male 2W
